PLA2G4A (Homo sapiens): relations recorded in curated interaction databases

PLA2G4A interacts with AHSA1 (BioGRID) [PMID 35271311]; ALOX12 (BioGRID) [PMID 15474031]; ANKRD28 (BioGRID) [PMID 35831314]; ANXA1 (BioGRID) [PMID 17873281, 17932043]; ANXA2 (BioGRID) [PMID 14599294, 18065419]; BORCS6 (IntAct/DIP/BioGRID) [PMID 18330356]; CAP1 (IntAct/DIP/BioGRID) [PMID 18330356]; CASP1 (HPRD) [PMID 9875225]; CASP3 (HPRD) [PMID 9875225]; CASP4 (HPRD) [PMID 9875225]; CCNA2 (BioGRID) [PMID 26303530]; CD9 (BioGRID) [PMID 35831314]; CDK2 (BioGRID) [PMID 26303530]; CFTR (IntAct) [PMID 36012204]; CKB (BioGRID) [PMID 22939629]; CSNK2A2 (BioGRID) [PMID 35831314]; DDX1 (IntAct/BioGRID) [PMID 30021884]; DHPS (BioGRID) [PMID 35831314]; DNAJC17 (BioGRID) [PMID 35271311]; EHD1 (BioGRID) [PMID 22456504]; EIF3E (IntAct/BioGRID) [PMID 26496610]; ELF3 (IntAct) [PMID 17353931]; FANCA (IntAct) [PMID 31585087]; FKBP5 (BioGRID) [PMID 35271311]; GBF1 (BioGRID) [PMID 31519766].
PLA2G4A interacts with HSP90AA1 (BioGRID) [PMID 35271311]; HSP90AB1 (BioGRID) [PMID 35271311]; ITGA2B (BioGRID) [PMID 18840708]; ITGB3 (BioGRID) [PMID 18840708]; JAK1 (BioGRID/HPRD) [PMID 8612580]; KAT5 (BioGRID/HPRD) [PMID 11416127, 26303530]; LRRC59 (BioGRID) [PMID 35271311]; MAPK1 (BioGRID) [PMID 9468497, 21185392]; MAPK14 (HPRD) [PMID 9468497]; MAPK3 (BioGRID) [PMID 21185392]; MAPKAPK5 (BIND/HPRD) [PMID 10978317]; MKNK1 (BIND/HPRD) [PMID 10978317]; MOV10 (BioGRID) [PMID 22658674]; MYBL2 (BioGRID) [PMID 14769798]; MYC (IntAct) [PMID 21150319]; NCF1 (BioGRID) [PMID 16844764, 18765662]; NCF2 (BioGRID) [PMID 16844764, 18765662]; NXF1 (BioGRID) [PMID 22658674]; PHLPP1 (BioGRID) [PMID 33397691]; PLA2G5 (HPRD) [PMID 12124392]; PPP5C (BioGRID) [PMID 35271311]; PRKCA (BioGRID) [PMID 16963226]; PRKN (BioGRID) [PMID 35256949]; RELA (IntAct/DIP/BioGRID) [PMID 18330356]; RHBDD1 (BioGRID) [PMID 31177093].
PLA2G4A interacts with RPAP3 (BioGRID) [PMID 35271311]; RPN2 (BioGRID) [PMID 36168628]; RPS6KA5 (BIND/HPRD) [PMID 10978317]; RSF1 (BioGRID) [PMID 35831314]; RTN3 (BioGRID) [PMID 35831314]; RUVBL2 (BioGRID) [PMID 22863883]; S100A10 (BioGRID) [PMID 12163506, 14599294, 18065419]; S100A11 (BioGRID) [PMID 17932043]; SHBG (BioGRID) [PMID 15862967]; SIRT2 (BioGRID) [PMID 26303530]; STAT3 (IntAct/BioGRID) [PMID 25609649]; SUGT1 (BioGRID) [PMID 35271311]; TMF1 (BIND) [PMID 10978317]; TP53 (BioGRID) [PMID 32807901]; TRIM25 (BioGRID) [PMID 29117863]; UBXN1 (IntAct/DIP/BioGRID) [PMID 18330356]; VIM (BioGRID/HPRD) [PMID 10625659, 18840708]; XAGE1A (BioGRID) [PMID 18330356]; XAGE1B (BioGRID) [PMID 18330356]; ZDHHC5 (IntAct) [PMID 31402609].